Organism: Sus scrofa
Source: Gene Ontology annotations
Aspect: biological process
Evidence codes: IEA electronic annotation

Genes annotated directly (2):
- CD40 (CD40 molecule): involved in, IEA
- PARP14 (poly(ADP-ribose) polymerase family member 14): involved in, IEA

GO term: positive regulation of interleukin-4-mediated signaling pathway
Any process that activates or increases the frequency, rate or extent of interleukin-4-mediated signaling pathway.
Identifier: GO:1902216
Synonyms: positive regulation of IL-4-mediated signaling pathway; positive regulation of interleukin-4-mediated signalling pathway; up regulation of IL-4-mediated signaling pathway; up regulation of interleukin-4-mediated signaling pathway; up regulation of interleukin-4-mediated signalling pathway; up-regulation of IL-4-mediated signaling pathway
Parent terms: is a positive regulation of cytokine-mediated signaling pathway; is a regulation of interleukin-4-mediated signaling pathway
Regulates: positively regulates interleukin-4-mediated signaling pathway
